Organism: Homo sapiens
Source: Harmonizome dataset HMDB Metabolites of Enzymes
Set type: metabolite
Association: protein-metabolite associations by manual literature curation
Measurement: association by literature curation

Genes (34):
- APOA1 (apolipoprotein A1)
- APOA4 (apolipoprotein A4)
- APOA5 (apolipoprotein A5)
- APOB (apolipoprotein B)
- APOC3 (apolipoprotein C3)
- APOE (apolipoprotein E)
- CD36 (CD36 molecule (CD36 blood group))
- CEL (carboxyl ester lipase)
- CES1 (carboxylesterase 1)
- CETP (cholesteryl ester transfer protein)
- CPT1A (carnitine palmitoyltransferase 1A)
- CPT1B (carnitine palmitoyltransferase 1B)
- CPT2 (carnitine palmitoyltransferase 2)
- DGAT1 (diacylglycerol O-acyltransferase 1)
- DGAT2 (diacylglycerol O-acyltransferase 2)
- LIPA (lipase A, lysosomal acid type)
- LIPC (lipase C, hepatic type)
- LIPE (lipase E, hormone sensitive type)
- LIPF (lipase F, gastric type)
- LIPG (lipase G, endothelial type)
- LPL (lipoprotein lipase)
- MGLL (monoglyceride lipase)
- MOGAT1 (monoacylglycerol O-acyltransferase 1)
- MOGAT2 (monoacylglycerol O-acyltransferase 2)
- MOGAT3 (monoacylglycerol O-acyltransferase 3)
- MTTP (microsomal triglyceride transfer protein)
- P4HB (prolyl 4-hydroxylase subunit beta)
- PLB1 (phospholipase B1)
- PNLIP (pancreatic lipase)
- PNLIPRP1 (pancreatic lipase related protein 1)
- PNLIPRP2 (pancreatic lipase related protein 2 (gene/pseudogene))
- PNPLA3 (patatin like domain 3, 1-acylglycerol-3-phosphate O-acyltransferase)
- PNPLA4 (patatin like domain 4, phospholipase and triacylglycerol lipase)
- SLC27A1 (solute carrier family 27 member 1)

Set: TG(20:2n6/20:2n6/20:2n6)
Link: http://www.hmdb.ca/metabolites/HMDB53485
